# GRHL2

Organism: Homo sapiens
Source: Harmonizome dataset JASPAR Predicted Human Transcription Factor Targets 2025
Set type: transcription factor
Association: target gene-transcription factor associations predicted using known transcription factor binding site motifs
Measurement: association by computational motif search

grainyhead-like 2 (Drosophila). The protein encoded by this gene is a transcription factor that can act as a homodimer or as a heterodimer with either GRHL1 or GRHL3. Defects in this gene are a cause of non-syndromic sensorineural deafness autosomal dominant type 28 (DFNA28).[provided by RefSeq, Mar 2009] (NCBI Entrez Gene Database, 79977)

Genes (1267):
H4C15, H3C7, SLC39A13-AS1, H2BC4, KRTAP16-1, OR10C1, H2AL3, DIRAS3, H3C13, KANSL1, DMAC1, PKD2L2, IL1RN, OPN1MW3, CYBRD1, RNF7, LSR, RMDN2, TDRD7, TMEM123, BRS3, MED12, TATDN3, THSD4, PI4K2A,
H2AC11, SPDYE8, OR51A7, TOX4, ZNF212, RAB10, GAPT, BBOX1, FASTKD1, TFPI, IFT57, OCRL, STK4, OR12D1, PCDHGA10, OOSP4B, OCM, FMC1-LUC7L2, BLNK, GYPE, SCML4, MSS51, KLC3, MAP4K2, SRSF11,
LRRC40, NOC3L, PRR20E, POLR1D, DSCAM, TNPO1, OR51E2, OR51C1, PRR22, GPX8, DUS4L-BCAP29, OVCH2, OR11L1, TAS2R46, TSPAN8, RASSF3, DCTN6, IFT122, PNKD, GLMN, MMP12, JAML, ARPC4-TTLL3, BNIPL, MYSM1,
AADACL2, DMAP1, GIMAP1, RNF225, IPO8, ARFGAP3, SPATA17, ZNF235, ORAI1, FLACC1, TMPRSS11D, TRIL, KCNA5, TMEM117, ATAD3A, FBXO4, MTFMT, FAM229B, INSIG1, MYCT1, PDHX, FUT6, AP3B1, DGKK, OR5T3,
PFDN1, DBX2, LRRC63, SERPINI2, TAS2R8, CTNNA2, RNASE1, IFNA13, IL9R, SPTLC3, DNASE1L3, LNX1, SLC10A2, SMPDL3A, IL3RA, FABP6, SLK, TMEM174, CLEC4A, EHHADH, PRDM7, CALB1, HBE1, OR51B5, HBG2,
KRTAP11-1, GSTM5, TMPRSS11F, RHPN1, CYP2C19, GARNL3, LIAS, OR52E8, SMIM36, TMPRSS6, CASC3, FYCO1, WDR72, GLYATL1B, HTRA4, LGSN, IL21, UPF3B, RPRM, ZNF407, MUSK, TRIM26, BMX, XDH, SLC27A4,
DYRK2, PTPRQ, GTF2H2C, ADGRA1, OR2M5, SMOX, FGF12, SLC9A7, GPR25, GABRG2, CDC42SE2, CCDC141, ZBTB6, NISCH, VPS52, RPS18, NKX2-3, OVGP1, PIGT, OR2L13, ZFYVE9, SAP30, ING1, OPN3, OR5H15,
OR5AC2, CYLC1, GPX2, TRIM6-TRIM34, HNRNPC, ZNF44, ASMT, TNKS2, INPP4A, GABRG1, GPNMB, TCEAL7, ZNF433, DRICH1, MAP3K13, CTAGE8, FA2H, NEXN, PARL, HNF1A, GRXCR2, CTSO, GIMAP1-GIMAP5, SLC14A1, IL5RA,
KRTAP25-1, HSFY1, MEST, POF1B, LNCOG, SPDYE14, SMCO3, S100A9, NEU3, MED6, CAMK4, CMTR1, POTEM, POTEJ, POTEH, UGT1A1, NCR1, HSPB2, TMOD1, TBCCD1, HTN3, GSTM1, RNF215, PGRMC2, CNTN1,
SOAT2, HLA-DRB5, ASB14, PICALM, TMEM236, ID3, PRAMEF1, PRAMEF2, PDE4DIP, EDNRB, ZNF705G, PDPN, TFDP3, RYBP, GTF2B, UGT2B28, TRMT9B, ADGRF1, CELF4, PPIP5K2, PDAP1, BUD31, DUS4L, POPDC2, RETNLB,
EAPP, TALDO1, NOD2, PNLIP, OAS1, PDE4C, MALSU1, MOK, RAD51B, MAGEB16, OR2T35, TAS2R43, ABCE1, CALCB, KRT34, DSPP, DGUOK, RBM34, CD200R1, SOS1, HOOK2, TMEM63B, KAT6B, FPR3, FDPS,
ABCC2, CMC4, RNF103-CHMP3, SCN3A, GOLGA8B, GCNT2, SLC11A2, CUZD1, FBLN5, TBC1D3I, TUBE1, ATP5PB, CPAMD8, ACOT6, ARHGEF7, RPL39, RNF181, FAM236C, DPP3, EXOC3L2, SLC38A11, CIC, ANLN, RSPH6A, H2AC4,
SLF1, ZC3HAV1, SRP72, FSTL5, NXPE1, PCDHGA5, VASP, MTERF2, ACP7, CPEB4, OR10Q1, KRTAP26-1, ALX1, RBMY1D, SYF2, FBXO22, CPO, SH3BGRL, GSKIP, ATG2B, DEFB105A, ERC2, ZNF526, DPYS, IL4R,
NFE2L1, OR56A1, LCA5L, PTPN4, KIF20A, KCNK18, CD83, DLC1, KLHDC10, TTC27, CXCL5, SLC25A43, KLHL24, PYHIN1, COLEC11, RNF167, NEO1, RORA, OPRM1, METTL2A, RXYLT1, GDAP1L1, ATP13A4, CIMAP2, TRMU,
TDP1, CREB3L3, KPLCE, TMEM101, TARP, DTD1, VSTM5, KCNJ16, KRTAP29-1, ABCA6, GPR82, LCA5, IQSEC2, LEPROT, ITGA9, DCK, FBXO8, DCTD, PPAN-P2RY11, LPP, MMP1, AKR1B15, CENPQ, MMUT, ANGPT1,
COPS2, KLK8, SMURF2, AIFM1, E2F4, DNAI7, STK38L, TDRD3, TTC23L, LIX1, MDGA1, MUC20, CNEP1R1, NRGN, RAB33B, IFNAR2, PCDHGA1, PGM1, LCE1A, FGF10, SERINC5, LRRC61, ZNF518A, NTNG2, STS,
GNRHR, INTS8, CHIA, CMTM6, FBXO34, ASCC1, CCR5, TSACC, WHAMM, YIPF6, EXOSC5, CHRDL1, ZNF470, PARP8, MS4A4A, SAMD7, ABHD5, CHMP7, TMBIM4, CHORDC1, ITGB3, PEX39, BRIP1, IQCN, RP1L1,
PLPP6, FZD6, RPRD2, OR13C8, VGLL2, PLEKHA3, PATE1, IL26, CACHD1, RTP1, CSTA, CLEC18C, SOX17, HCRTR1, NANOS3, MMP26, REP15, DNAJC25, DNAJC25-GNG10, PPFIBP2, TLR10, POLR1B, SNRNP48, SETMAR, TMSB15C,
CCDC121, OR4C12, OR5D3, GLB1L3, TMEM115, CRIPTO3, GPRC5D, ZNF445, PPDPFL, ZNF304, DCLRE1A, NIPSNAP3B, NHLRC2, AFM, CNPY1, PLCE1, THNSL1, CLDN24, BCL2L2, SLC9B1, SNX12, SASH1, AMPD1, CCNC, SMR3B,
TG, ZMYND11, OR2A25, TNP1, CRB1, F2RL2, PTPRR, ZC3H12C, SUN3, ETV5, DUXA, SYNPO2, KRTAP9-7, ZSCAN12, SOD3, GALNTL6, ASB2, KRTAP9-3, ALDOC, ZNF213, IQCF5, AKAP7, MARCHF8, ZNF662, TRIM39-RPP21,
PRKCSH, STOML1, PML, PCDHGA4, UGGT1, OR10D3, HMGB2, PSMA7, GJA1, TSPAN6, KRTAP27-1, ST6GALNAC2, REPS2, KRT39, SKA1, LPAR6, TEF, FKTN, CCDC138, BCAM, PAFAH1B2, NOL6, OR13A1, SERPINB11, RBMS3,
RNPEP, B4GAT1, SCAF1, MIOS, SMR3A, CXCL10, RADIL, DBNL, SMIM10L2B, OR5M11, AKR1C1, AEN, OR4D5, MGST2, ICE1, TRMT10B, OR6K3, GRIA1, MED12L, FAM199X, IP6K1, OR4F29, OR4F21, OR4F16, ACP4,
S100A7A, TRNT1, CNOT2, OTULINL, TMEM37, DPYD, RPL9, RAB7A, DEFB121, GPR151, FASLG, PRRX1, UBXN10, YIF1B, IFNA5, BAALC, PDCD6IP, ZFAND6, KCNQ5, OR1B1, CYP4B1, ATP13A5, HHLA2, BEX2, KAT14,
OR8J1, TXNDC12, KRTAP20-1, IFNA6, RUNDC3A, TRIM49D2, CCDC43, TXNDC15, CBY2, RAD17, TMEM9B, KCNK16, CALU, LZTS2, CCR7, PYDC1, TRAK1, SNCA, CFAP107, OR7G3, LCN9, IQGAP3, POU5F1, GPHN, LIPG,
TSPAN4, ELF3, CHMP4B, SLC16A2, APOL3, OR14C36, ATAT1, BRI3BP, ASPHD2, FAM185A, KPNB1, MAP3K19, GSTO1, MLC1, OR9Q1, MYG1, SPRR1A, ZBTB1, NRG1, SLA2, GALNT1, SLC25A31, ASGR1, DUSP28, TREM1,
CHEK2, UTP11, CWC27, PDIK1L, RIMBP2, KIAA1143, KIF15, GABRA2, MYCBP2, GTF3C4, OR9Q2, ENKUR, FER1L6, SOCS5, ABI3, GNGT2, GGCT, CDC37L1, CXCL17, RLBP1, ZKSCAN2, CLEC9A, CYB5R3, NXT1, FBXL15,
PDZD2, PLEKHA5, HAUS4, DYTN, TNS4, ZNF546, XNDC1N, CACYBP, SELENOK, PYGO2, STAMBPL1, POTEA, TFG, NRAS, PCDHB1, SNX2, WDFY2, MEFV, STAC3, ADRB3, CAMSAP2, TMEM109, HIPK3, TAC4, LRTOMT,
LRRC51, ATP5MC2, KRTAP4-1, ATP6V0D1, EXD2, WLS, RGS5, MREG, A4GALT, OR1E2, NECTIN4, SCEL, FAM193B, KRTAP9-8, KRT27, MESD, CCN6, SNAP23, ZNF106, HMBOX1, INTS9, SLC35A1, MYADML2, TERF1, CAPZA2,
EPHB1, WDR49, TMEM176B, SH3RF2, HBZ, KCNC2, SARDH, XIAP, AGA-DT, SCYGR5, KLHL31, AAAS, IFRD2, ADHFE1, ACP3, HOXD11, AQP2, IL17B, GAR1, GDI2, CD109, IFNAR2-IL10RB, PHKA2, TAS2R31, MED13,
LELP1, SEL1L3, MXD3, PIK3R3, NOX1, PRPS1L1, GPR52, AP4S1, OASL, TTC1, FGF7, RSPH10B2, ZNF562, ZBTB8A, MED10, HRNR, RABGGTA, KIF7, IL36G, H2BC18, TMEM198, TNFSF13B, CACNA1A, MS4A10, SSMEM1,
HLA-F, TMCO2, ALPK3, FAM184A, OIP5, SLC2A9, CD180, CCDC150, DMRTA1, SPAG17, DHX30, TMA16, ARHGAP11B, ZNF683, APOBEC3C, RUSC2, PCDHA12, ROBO3, SLC25A26, GLYCTK, TRIM64B, L3MBTL2, HAUS5, LSM2, CFHR2,
OR2D2, COL15A1, SMIM20, PTMS, ZNF577, BAAT, URB1, NR1D2, PATE3, SLC34A2, MAGEA4, FAM161A, PLEKHJ1, MARVELD2, HBD, IL17D, HEY2, ARHGAP18, MARS2, TAS2R19, DEFB125, ANHX, DEFA1B, DEFA1, TOM1L1,
ABCD2, AK4, NUBPL, OR4K13, IFNA2, PDGFRL, PCDHAC1, SERPIND1, EEF1E1, DEFB108B, AK8, ARHGEF15, RAB43, PPOX, LIPN, OPCML, HAS3, CBX8, CREBL2, CCDC149, HSF2, OR2G2, INTS4, ZNF490, ATP1A4,
AMY2B, HTR5A, GYPB, ARL5C, ATP5F1B, RPEL1, MYLK2, ODAPH, CLDN2, NR5A2, XPA, RUBCNL, PPP1R16B, ZNF75A, ATP10D, TMEM45A, GPR45, ATP6V1H, CDK8, DUS2, POU5F1B, TMEM71, POTEF, ABHD14A-ACY1, MYL1,
METTL6, ESCO1, PSG8, PMPCB, NME5, LOC101928965, RESF1, ACTR3C, ASB12, CFAP251, FOLH1, KRT37, NME4, C2CD4A, ROBO2, GARIN5B, ARHGEF6, TMEM14C, CASP12, OR5AS1, IHO1, TCN1, R3HDM1, ZRANB3, PRELID3B,
LBP, OR5D16, BSND, OR52R1, MTMR11, RALY, TNFSF4, THAP9, CD40LG, GKN1, NDUFA5, SLC16A9, PLG, PHLDB3, FOXP2, TMEM247, ZNF780A, PON3, IFIT1B, TRIML1, EPSTI1, SLC18B1, IFT43, TUT7, LAS1L,
LY96, ZNF593, WDR17, OR2K2, INSL6, NCEH1, MAP3K7, LBHD1, MAGED2, OR2A1, STARD6, PLEKHG7, UGT2B15, H3-5, PCTP, ERCC6L2, CRIPT, SCGB3A2, MAGEA11, FMNL1-AS1, TTC24, PLEKHA6, RBMY1J, RBMY1B, TTR,
SERPINA2, PRAMEF12, FRMD7, TPD52L3, BORA, MZT1, TRIM2, MROH9, TRMO, ZNF266, ASCL4, OR4C46, FLNB, SGTA, MRPS25, IMMP2L, RPUSD3, TNKS, LYPD5, ZNF283, PARVG, MACROD2, H3-7, ICOS, BCL11B,
ZNF557, MBD3L3, SUOX, RBMXL2, MC2R, STEAP4, GUCA1C, TRUB1, PSRC1, SPART, CALHM4, CCT3, WASHC3, CAVIN2, SCGB1D2, ATAD1, NLRP10, SEC31A, FRMD4A, QTRT2, HPGD, BIRC6, SPRY3, CROCC2, ACMSD,
AGXT, DOK2, LRRTM3, UBE2A, HTR2C, CMTM7, FAM240A, KRT222, FRY, P2RX3, NADK, VMAC, GPR37, LCE7A, EDAR, TRIM13, CDK5RAP3, SCLT1, RASAL2, BSDC1, TCF21, TP53RK, ATN1, RIPK2, MMP27,
SULT1B1, FANCL, PRPSAP2, FKBP7, IL18, FBXW10B, PELI2, REXO4, HOMEZ, CFH, HNRNPM, MFSD11, GIMAP5, ZNF260, ZNF90, LACC1, BLMH, H1-6, SYP, MACROH2A2, PPIAL4E, PRPF18, HTR2B, SERTAD4, RABL2A,
SEPTIN14, SEC24D, PEX5L, KCNJ6, RGPD1, TELO2, MARCHF11, POLR2M, HINT3, ARPC1A, UVSSA, ZC2HC1A, PDXDC1, MTIF2, TTC12, ZCCHC17, SNRNP40, WRAP53, AASDHPPT, PEX19, DUSP16, ZNF530, TAS2R50, RPL39L, CENPM,
SMIM45, WDR83OS, HMGCLL1, RAB5A, EFHB, SPDYE11, SPDYE17, SPDYE12, RERGL, COX16, LPCAT3, TYRP1, BRD8, SNRPA, GHRH, NMS, OR4A47, VTN, TEK, GARIN4, CHN1, HORMAD2, CUBN, ZNF729, PRDX1,
MSANTD3, NKAIN3, ZNF519, ACOT4, XPNPEP1, CDC73, INTS6, MRPS35, PCDHGB1, ATP1A3, DHX34, TUBGCP3, GARS1, LIPI, MAGEE2, SLC6A4, JAKMIP2, ITIH4, FTO, ZNF835, LCE1C, PTRH2, SH2B3, ADPGK, RGPD5,
CRYBB2, CTNNBIP1, BDH1, RABGGTB, DGKH, ZC2HC1B, HOGA1, IGF2, GMNC, CA10, YTHDF2, MACIR, PGAM4, JADE3, STT3B, ZCCHC10, SLC35A5, LRIF1, JCAD, ZNF287, SVOP, COLQ, IFFO1, TRIM49B, ROPN1B,
TIPRL, KIF3C, OR2M4, FCN1, TNFAIP3, SLC25A11, CSF3, PCDHA4, ZSCAN16, PTOV1, EFCAB8, SLC16A13, KIF26B, TAF8, CCND3, MAPRE2, PPY, NUP88, RHOBTB3, TMEM106C, KRTAP1-5, DDI2, ACTRT2, SPOCK2, TREX1,
OR1N2, PKHD1, DYNC2H1, GREM1, BOD1L1, ZNF878, ZBTB12, ZFP14, RAB36, TMPRSS11E, DEF8, ZNF618, SH3TC1, PLAC9, GKAP1, ANP32D, CYSLTR2, OR4K17, DLG1, ITLN1, TFAM, NACA2, CALHM2, TSTD1, TM4SF20,
FAM135A, PRKG1, FAM177A1, GNAZ, CXCL9, ADARB1, ASIC2, SPAG6, KANSL1L, OTUB2, CT83, NXPE3, OR5B2, CIRSR, EIF3K, GIMAP2, ESRRB, VPS53, ZSCAN29, ANKRD22, TM6SF1, APBB1IP, TMEM150B, ALS2, SPATA7,
RAB14, PAGR1, DNM2, DXO, MPHOSPH9, RETREG3, CENPU, BICRAL, TAS2R30, FHIP2A, TMEM39A, POGLUT1, JMJD4, PRR32, OR10G4, NUP58, NPEPL1, POSTN, PAPOLG, TIGD6, OR4M2B, ZNF892, ASIC5, UTP23, OPN5,
PIWIL2, DTWD2, PRKD1, DNAAF5, CEP44, BPNT1, NFE2L3, IGSF8, PRR9, VPS16, UBTD1, WBP11, HMGB1, EFCAB11, GOLT1A, ZNF442, ZNF782, FAM91A1, CDKN2D, PHC1, L2HGDH, DMAC2L, NR1H2, TXNDC9, RTP4,
TBC1D17, ARID2, SELENOV, SDHAF3, ZNF345, ALG9, DAAM1, AKR7A2, SLC66A1, SUZ12, NKAPL, MRPS18B, UNC13C, KRTAP7-1, ZMYM2, DMBT1, PEX16

Link: https://ncbi.nlm.nih.gov/gene/79977
